# Kif15

Organism: Mus musculus
Source: miEAA, miRTarBase mature

microRNAs (10):
mmu-miR-298-5p mmu-miR-193b-3p mmu-miR-3473b mmu-miR-1195 mmu-miR-193a-3p mmu-miR-546 mmu-miR-378a-3p mmu-miR-1199-5p mmu-miR-3089-5p mmu-miR-709
